Transcription factor: SOX4 (SRY-box transcription factor 4)
Species: Homo sapiens
Database: ChEA3 tissue library, lung
Content: genes co-expressed with the factor in samples of this tissue

Co-expressed genes (300):
MEX3A, MDK, MARCKSL1, ICA1, TSPAN6, ST8SIA2, PRDX2, SYT7, PTK7, TRAF4, EPCAM, TMTC4, TEAD2, PCDHB2, VASH2, B3GNT4, STMN1, EFNB3, HDAC2, RBM15B, SERTAD4, BCL7A, GID8, KDM5B, B4GALNT4,
PXYLP1, GPC6, ZKSCAN1, BCL11A, RBP1, PLEKHG4B, PRR36, FNBP1L, SBK1, HOOK2, TUBB2B, PAIP1, SOX9, TBC1D16, NINL, STAP2, IGSF9, ARHGEF19, CRISPLD1, AMOT, COL2A1, DDR1, VANGL2, SAMD12, PCDHB10,
KLHL23, TCF3, SEZ6L2, PATZ1, ZFTA, UTS2R, SSBP3, LRRN1, LRRC1, GDF11, MAGEF1, SPINT2, DLG3, CASKIN1, SIX4, ZNF561, EHF, ERBB3, STRN3, MSX2, RASL11B, CDH24, MFAP2, SPATS2L, HOOK1,
ENC1, IP6K2, FAM171A2, CREB3L4, SPTBN2, ZNF462, TMEM25, POU2AF3, MACROH2A2, TCEAL9, SEMA6C, TDG, RND2, CARMIL1, SMARCC1, CADM4, CRIP2, CBX3, SMO, ADNP, PLEKHG5, SYNE4, ZNF492, PITX2, GPR161,
PLAG1, CNP, DLX6, FAM171B, TMEFF1, ZG16B, GYG2, BTF3L4, MEX3D, RNF150, PDE9A, OGFOD3, RBFOX2, NT5DC2, EPHB4, OVOL2, HSBP1, RBM8A, ATAT1, EFS, HES6, CBX2, HS6ST1, DSC2, MMACHC,
MARCKS, NECTIN4, NCBP2, ZNF48, DSP, JARID2, GPC2, ZNF827, SMIM22, CIBAR1, C6orf132, CRB3, ATP8A2, TMEM258, PLPPR3, GRIK2, PHLPP1, DBN1, FOXA1, ATP5MG, ADGRB2, VTCN1, PODXL2, NFRKB, GXYLT2,
TMEM132A, BPNT1, FBN3, SMARCE1, CDH22, KIAA1217, PIGM, SHC2, PLPP2, BARX2, MTA3, ASIC1, PDZRN3, ALG1L1P, SEMA5B, MIMS2, CHMP4C, SLC29A4, LL0XNC01-240C2.1, FAM171A1, ATP5MJ, TFAP2B, SNCAIP, TAF11, ADGRL1,
SPDEF, ARVCF, AMER3, TET3, LMO4, CRACD, AIF1L, TMSB15A, COX6C, HMGN1, SNRPD1, PCBP4, ADAMTS18, ESPNP, PAK6, MAGED4B, TMEM8B, EMILIN3, RCC2, GPR173, CSPG5, GPR153, ZNF711, LRATD2, UQCRQ,
RPL27A, PRLR, KB-1980E6.2, CDKN1C, RP11-722G7.1, ROPN1, CERS6, CCNC, C22orf31, LYSMD1, HOXC12, SLC44A3, SNRPD3, HMGN1P38, USP46, ZNF84, NYNRIN, PTPRK, GLT8D2, SHD, SCOC, CHD4, CDK19, OCIAD2, ADGRA3,
SMARCA4, MMP16, ESRP1, RHOBTB3, GJC3, CRIPT, COL9A3, PAK5, EPHB3, RIPPLY3, SPINT1, COA5, CD24, SRPRB, HMGB3, SS18L1, POU2F3, NAXD, EPHA7, CCDC160, SEPTIN3, MIB1, SIX1, NET1, MELTF,
CTD-2062F14.2, SELENOV, H3-3A, RPL23AP21, MAPK8IP1, DCAF12L1, VCX, TTC3, RPS2P45, CILK1, FBXO32, SUCO, NUCKS1, DAAM1, TCEAL8, TLX1, SV2A, CELF5, CLDN10, ATP9A, CAMSAP3, KIF1A, LDLRAD2, GPR37L1, BRSK1,
MIR9-1HG, PANK1, ACY1, CYTH2, IL17RD, FOXE3, FOXC1, NFYA, CCDC177, BEX5, PFKM, NOVA1, ARFIP2, CELSR2, GTF2F2, TNFRSF19, FOXB1, GMDS, BAMBI, IL1RAPL1, ZNF468, SYCP3, UPF3AP3, ATP5MC3, CRACR2B
